Organism: Xenopus laevis
Source: Alliance of Genome Resources disease annotations
Evidence codes: IEA electronic annotation

Associated genes (2):
- cdhr1.L (cadherin related family member 1 L homeolog): implicated via orthology, IEA based on CDHR1 (Hsa)
- cdhr1.S (cadherin related family member 1 S homeolog): implicated via orthology, IEA based on CDHR1 (Hsa)

Disease: cone-rod dystrophy 15
A cone-rod dystrophy that has material basis in homozygous mutation in the CDHR1 gene on chromosome 10q23.
Identifier: DOID:0111021
Synonyms: CORD15
Parent terms: is a cone-rod dystrophy
